# regulation of DNA methylation (GO:0044030)

Organism: Homo sapiens
Source: miEAA, GO Annotations indirect mature

microRNAs (184):
hsa-miR-26b-5p, hsa-miR-3188, hsa-miR-34a-5p, hsa-miR-425-5p, hsa-miR-101-3p, hsa-miR-34b-5p, hsa-miR-6736-5p, hsa-miR-301b-5p, hsa-miR-181a-5p, hsa-miR-1910-3p, hsa-miR-4699-5p, hsa-miR-3160-3p, hsa-miR-508-5p, hsa-miR-4793-3p, hsa-miR-3612, hsa-miR-17-5p, hsa-miR-15b-5p, hsa-miR-363-3p, hsa-miR-545-3p, hsa-miR-548e-5p, hsa-miR-216b-3p, hsa-miR-6838-5p, hsa-miR-4668-5p, hsa-miR-4327, hsa-miR-146a-3p,
hsa-miR-6840-3p, hsa-miR-7856-5p, hsa-miR-6808-5p, hsa-miR-765, hsa-miR-6735-5p, hsa-miR-4768-3p, hsa-miR-493-5p, hsa-miR-874-5p, hsa-let-7c-3p, hsa-miR-3915, hsa-miR-650, hsa-miR-34b-3p, hsa-miR-6499-3p, hsa-miR-16-5p, hsa-miR-3148, hsa-miR-4716-3p, hsa-miR-449b-5p, hsa-miR-99b-5p, hsa-miR-92b-3p, hsa-miR-661, hsa-miR-6511a-5p, hsa-miR-6776-5p, hsa-miR-4669, hsa-miR-877-3p, hsa-miR-4503,
hsa-miR-497-5p, hsa-miR-4779, hsa-miR-4653-5p, hsa-miR-195-5p, hsa-miR-4423-3p, hsa-miR-27b-3p, hsa-miR-3918, hsa-miR-6794-5p, hsa-let-7g-3p, hsa-miR-367-3p, hsa-miR-3157-5p, hsa-miR-6516-5p, hsa-miR-181b-5p, hsa-miR-301a-5p, hsa-miR-665, hsa-miR-93-5p, hsa-miR-99a-5p, hsa-miR-3975, hsa-miR-6720-5p, hsa-miR-6879-5p, hsa-miR-4436b-3p, hsa-miR-4679, hsa-miR-6730-3p, hsa-miR-6512-3p, hsa-miR-486-3p,
hsa-miR-34c-5p, hsa-miR-1911-3p, hsa-miR-193a-3p, hsa-miR-759, hsa-miR-151a-5p, hsa-miR-6798-5p, hsa-miR-3667-5p, hsa-miR-4755-3p, hsa-miR-3928-3p, hsa-miR-5680, hsa-miR-3972, hsa-miR-625-5p, hsa-miR-4253, hsa-miR-4463, hsa-miR-6884-5p, hsa-miR-424-5p, hsa-miR-4802-3p, hsa-miR-1202, hsa-miR-181d-5p, hsa-miR-3133, hsa-miR-25-3p, hsa-miR-6081, hsa-miR-4494, hsa-miR-32-5p, hsa-miR-7160-3p,
hsa-miR-2682-5p, hsa-miR-7110-3p, hsa-miR-6849-3p, hsa-miR-1262, hsa-miR-6753-5p, hsa-miR-766-3p, hsa-miR-7703, hsa-miR-4695-5p, hsa-miR-7847-3p, hsa-miR-4722-5p, hsa-miR-642a-3p, hsa-miR-100-5p, hsa-miR-328-3p, hsa-miR-6873-3p, hsa-miR-3144-3p, hsa-miR-671-5p, hsa-miR-6893-5p, hsa-miR-455-3p, hsa-miR-6089, hsa-miR-23a-3p, hsa-miR-767-5p, hsa-miR-4511, hsa-miR-6805-5p, hsa-miR-4649-3p, hsa-miR-3614-5p,
hsa-miR-4783-3p, hsa-miR-20a-5p, hsa-miR-7162-3p, hsa-miR-1827, hsa-miR-6500-3p, hsa-let-7a-2-3p, hsa-miR-4745-3p, hsa-miR-4691-3p, hsa-miR-198, hsa-miR-4632-5p, hsa-miR-6828-5p, hsa-miR-5006-5p, hsa-miR-144-3p, hsa-miR-4487, hsa-miR-6837-5p, hsa-miR-449c-5p, hsa-miR-5008-5p, hsa-miR-6742-3p, hsa-miR-558, hsa-miR-7113-5p, hsa-miR-107, hsa-miR-1180-3p, hsa-miR-6817-3p, hsa-miR-6894-5p, hsa-miR-193b-3p,
hsa-miR-4304, hsa-miR-15a-5p, hsa-miR-449a, hsa-miR-186-5p, hsa-miR-642b-3p, hsa-miR-940, hsa-miR-7154-3p, hsa-miR-6783-5p, hsa-miR-484, hsa-let-7b-5p, hsa-miR-2467-5p, hsa-miR-766-5p, hsa-miR-500a-3p, hsa-miR-8070, hsa-miR-542-3p, hsa-miR-3929, hsa-miR-181c-5p, hsa-miR-4634, hsa-miR-4478, hsa-miR-92a-3p, hsa-miR-4701-3p, hsa-miR-3921, hsa-let-7a-5p, hsa-miR-8485, hsa-miR-6079,
hsa-miR-6792-5p, hsa-miR-485-5p, hsa-miR-4685-5p, hsa-miR-1538, hsa-miR-512-5p, hsa-miR-451b, hsa-miR-103a-3p, hsa-miR-606, hsa-miR-7843-5p
